Organism: Homo sapiens
Source: ChEA3 tissue library, osteoblast
Content: genes co-expressed with the factor in samples of this tissue

Co-expressed genes (300):
ZNF606, ZNF529, TMEM106B, ZNF549, CLN5, GOLGA2P11, ZNF333, SNX14, EFCAB6, ZNF846, ATOSA, N4BP2L2, ZNF44, ZMYM6, DOP1A, ZNF234, BMPR1A, TMEM67, ZMYM5, UBN2, SCART1, MPDZ, TRIM13, BCLAF3, ZNF224,
RALGAPA1, UBR2, ZNF638, SPPL2A, ZNF773, ZNF284, ZNF570, NPIPB4, ZNF568, SLC30A4, VPS8, ZNF708, FMO5, NAA30, DMXL1, RP11-632K20.7, VPS13B, ZNF37A, SNX13, ZNF566, CARF, GOLM2, CLIP4, CPLANE1, ZNF780B,
FRS2, DNAH1, ZNF181, PGBD2, RAB11FIP1P1, TTBK2, CCDC144BP, ZNF615, ZMYM2, CATSPERE, ZNF548, CYP46A1, ULK2, ATM, RB1CC1, CAPN7, ZKSCAN1, CD160, RCOR3, ZC3H14, CCDC180, TTC34, JMY, VPS54, MON2,
ACAP2, ZSCAN30, ZNF471, POFUT3, UBE2Q2P1, RNF103, B3GALNT2, BAZ2B, SHPRH, VPS50, USP34, ZNF527, PLEKHM3, TEX35, SERAC1, DENND2C, TOGARAM1, TBCK, PEX1, FAM13B, DRC3, SRD5A1, ZNF737, ARIH1, WDR11,
ALG11, MKLN1, TBC1D12, SPG11, ZNF808, ZNF776, ZNF197, SETX, VPS13A, TBC1D32, TTC14, SPAST, POLN, DCAF10, DNAJB14, APPBP2, KCTD18, CFL1P1, BRD10, OXR1, KLHL36, GPR83, ITSN2, BLTP1, POLI,
ZNF571, STX7, ZNF717, ZNF91, GLS, ZBTB37, NRDE2, TECRL, HECTD1, ATP11B, DCAF17, ZFP14, ZNF12, AGO4, ABHD18, SEL1L, ZNF546, CCDC162P, GOLGB1, ZKSCAN8, ZNF329, SERINC1, WDFY3, FBXL4, DST,
DDHD1, TRAPPC11, ZNF268, DPY19L1P1, GPBP1L1, CD180, ZNF780A, ANKIB1, HACE1, BRWD1, CLDN18, GPATCH2L, CMTM4, ZNF436, RP11-646I6.3, MBD5, RABGAP1L, TP53INP1, ZNF75D, LASP1NB, GATAD1, BMS1P2, ZNF800, PLG, PSEN1,
RNPC3, SCYL3, USP45, TBCEL, FBN1, DGKE, FGF14, S100PBP, ZC3H11A, EFCAB13, BMS1P1, ZDHHC15, ZNF761, EPS15, ZFYVE16, FAM227A, PEAK1, ARID4B, NPHP3, ATF2, XRN1, ZNF37BP, ATG14, TRIM4, ABO,
ASB8, CDK13, PHKB, ZFP82, OR2C3, PHC3, PCMTD1, DCDC2B, MED13, AFTPH, SCAF11, AF011889.5, RPS4XP5, ANKRD36, TEP1, ZNF417, RP11-484L7.1, TRAPPC8, KLF8, LRIG2, DDR2, ZNF461, SLC35F5, ZNF84, SLC30A7,
GS1-124K5.10, ZYG11B, ZNF17, TRPM7, ARHGEF12, PARGP1, PFN1P2, TK2, CPN2, ACVR2A, RP11-274B21.1, TRPC1, ARHGAP12, ZNF441, ZNF624, BNIP2, INO80D, LRRC37A16P, HEATR5B, ZFYVE9, GTF2IP7, KMT2C, SAMD8, ATAD2B, NBPF12,
TIGD1, ELK4, GK5, ZNF667, BRAF, ZMAT3, SKIL, AGO3, SENP6, PDXDC2P, JMJD1C, ZNF583, BBS2, MYO1E, SLC5A12, NF1, TBC1D19, PRKAR1A, KIDINS220, RBMS3, ZBTB1, ZNF160, CCDC40, RP11-484L7.2, HIPK3,
PIKFYVE, COG3, ZNF491, ADD3, INPP4A, ADGB, DAAM1, LECT2, SMG1, TOR1AIP1, CTD-2554C21.2, RRAGB, ZNF33A, VPS13D, RP11-295P9.13, BTBD8, PPM1A, FEM1B, ZNF75A, ZNF623, NCKAP1, ZNF585B, HECTD4, PCNX2, ZNF772

Transcription factor: ZNF225 (zinc finger protein 225)
